Klebsiella phage K64-1: curated Gene Ontology annotations
Source: UniProt-GOA
Evidence codes: IDA direct assay

symbiont entry into host cell via disruption of host cell glycocalyx (biological process, GO:0098996)
- S2-5 (Depolymerase, capsule K64-specific): involved in, IDA PMID:28077636
- S2-3 (Probable tail spike protein): involved in, IDA PMID:28077636
- S2-2 (Depolymerase, capsule K25-specific): involved in, IDA PMID:28077636
- S1-1 (Depolymerase, capsule K11-specific): involved in, IDA PMID:28077636
- S1-3 (Depolymerase, capsule K21-specific): involved in, IDA PMID:28077636
